Organism: Homo sapiens
Source: miEAA, miRPathDB GO Biological process mature

microRNAs (14):
hsa-miR-146a-5p, hsa-miR-451a, hsa-miR-574-3p, hsa-miR-133b, hsa-miR-155-5p, hsa-miR-30a-5p, hsa-miR-133a-3p, hsa-miR-205-5p, hsa-miR-1296-5p, hsa-miR-34a-5p, hsa-miR-324-3p, hsa-miR-125b-5p, hsa-miR-22-3p, hsa-miR-19a-3p

microRNA set: myeloid leukocyte activation
